# Dissection of aorta

Organism: Homo sapiens
Source: Enrichr library DisGeNET
Set type: genes associated with a disease
Resource: https://www.disgenet.org

Genes (42):
- ACTA2 (actin alpha 2, smooth muscle)
- AGT (angiotensinogen)
- ANGPT2 (angiopoietin 2)
- APOE (apolipoprotein E)
- CBLIF (cobalamin binding intrinsic factor)
- CCL2 (C-C motif chemokine ligand 2)
- CCN2 (cellular communication network factor 2)
- CCR2 (C-C motif chemokine receptor 2)
- COL1A1 (collagen type I alpha 1 chain)
- COL3A1 (collagen type III alpha 1 chain)
- COL5A1 (collagen type V alpha 1 chain)
- CRP (C-reactive protein)
- CSF2 (colony stimulating factor 2)
- ELN (elastin)
- FBLN1 (fibulin 1)
- FBLN5 (fibulin 5)
- FBN1 (fibrillin 1)
- IL17A (interleukin 17A)
- IL6 (interleukin 6)
- IL6ST (interleukin 6 cytokine family signal transducer)
- LOX (lysyl oxidase)
- MMP14 (matrix metallopeptidase 14)
- MMP2 (matrix metallopeptidase 2)
- MMP9 (matrix metallopeptidase 9)
- MSTN (myostatin)
- MYH11 (myosin heavy chain 11)
- MYLK (myosin light chain kinase)
- PLOD1 (procollagen-lysine,2-oxoglutarate 5-dioxygenase 1)
- RRAD (RRAD, Ras related glycolysis inhibitor and calcium channel regulator)
- SERPINA1 (serpin family A member 1)
- SERPINE1 (serpin family E member 1)
- SERPINE2 (serpin family E member 2)
- SLC2A10 (solute carrier family 2 member 10)
- SMAD3 (SMAD family member 3)
- SMARCA4 (SWI/SNF related BAF chromatin remodeling complex subunit ATPase 4)
- STAT1 (signal transducer and activator of transcription 1)
- TGFB2 (transforming growth factor beta 2)
- TGFBR1 (transforming growth factor beta receptor 1)
- TGFBR2 (transforming growth factor beta receptor 2)
- TIMP3 (TIMP metallopeptidase inhibitor 3)
- VKORC1 (vitamin K epoxide reductase complex subunit 1)
- VPS51 (VPS51 subunit of GARP complex)
